Gene list: malignant hyperthermia
Species: Homo sapiens
Database: Harmonizome dataset DISEASES Text-mining Gene-Disease Association Evidence Scores
Description: A genetic disease that is characterized by a drastic and uncontrolled increase in skeletal muscle oxidative metabolism, which overwhelms the body's capacity to supply oxygen, remove carbon dioxide, and regulate body temperature. (Human Disease Ontology, DOID_8545)
Set type: disease
Association: gene-disease associations from automated text-mining of biomedical literature
Measurement: association by text-mining

Genes (87):
- RYR1 (ryanodine receptor 1)
- CACNA1S (calcium voltage-gated channel subunit alpha1 S)
- CASQ1 (calsequestrin 1)
- RYR2 (ryanodine receptor 2)
- CASQ2 (calsequestrin 2)
- PIK3C2A (phosphatidylinositol-4-phosphate 3-kinase catalytic subunit type 2 alpha)
- QDPR (quinoid dihydropteridine reductase)
- TFDP3 (transcription factor Dp family member 3)
- SNRNP27 (small nuclear ribonucleoprotein U4/U6.U5 subunit 27)
- MB (myoglobin)
- CACNG1 (calcium voltage-gated channel auxiliary subunit gamma 1)
- FKBP1A (FKBP prolyl isomerase 1A)
- SELENON (selenoprotein N)
- SCN4A (sodium voltage-gated channel alpha subunit 4)
- RYR3 (ryanodine receptor 3)
- CALM3 (calmodulin 3)
- CALM2 (calmodulin 2)
- CALM1 (calmodulin 1)
- AMPD1 (adenosine monophosphate deaminase 1)
- JSRP1 (junctional sarcoplasmic reticulum protein 1)
- DNAH8 (dynein axonemal heavy chain 8)
- MGAM (maltase-glucoamylase)
- SRL (sarcalumenin)
- CYP2A13 (cytochrome P450 family 2 subfamily A member 13)
- PYGM (glycogen phosphorylase, muscle associated)
- PYGB (glycogen phosphorylase B)
- PYGL (glycogen phosphorylase L)
- A1BG (alpha-1-B glycoprotein)
- MYH4 (myosin heavy chain 4)
- ORAI2 (ORAI calcium release-activated calcium modulator 2)
- ADGRG2 (adhesion G protein-coupled receptor G2)
- STIM1 (stromal interaction molecule 1)
- TRDN (triadin)
- ATP2A1 (ATPase sarcoplasmic/endoplasmic reticulum Ca2+ transporting 1)
- CACNA2D1 (calcium voltage-gated channel auxiliary subunit alpha2delta 1)
- OTP (orthopedia homeobox)
- CPT2 (carnitine palmitoyltransferase 2)
- ORAI3 (ORAI calcium release-activated calcium modulator 3)
- MMD (monocyte to macrophage differentiation associated)
- CYP2F1 (cytochrome P450 family 2 subfamily F member 1)
- CYP2A6 (cytochrome P450 family 2 subfamily A member 6)
- HOXB6 (homeobox B6)
- HLF (HLF transcription factor, PAR bZIP family member)
- ORAI1 (ORAI calcium release-activated calcium modulator 1)
- ASPH (aspartate beta-hydroxylase)
- NHLRC1 (NHL repeat containing E3 ubiquitin protein ligase 1)
- MYH3 (myosin heavy chain 3)
- SLN (sarcolipin)
- NME1 (NME/NM23 nucleoside diphosphate kinase 1)
- CTDP1 (CTD phosphatase 1)
- BCL3 (BCL3 transcription coactivator)
- GPI (glucose-6-phosphate isomerase)
- DMD (dystrophin)
- TPM3 (tropomyosin 3)
- CALR (calreticulin)
- PRKCG (protein kinase C gamma)
- LBR (lamin B receptor)
- ATP6AP1 (ATPase H+ transporting accessory protein 1)
- TNKS2 (tankyrase 2)
- MTM1 (myotubularin 1)
- CA2 (carbonic anhydrase 2)
- ANXA6 (annexin A6)
- SLC22A6 (solute carrier family 22 member 6)
- HRC (histidine rich calcium binding protein)
- LSR (lipolysis stimulated lipoprotein receptor)
- ACTA1 (actin alpha 1, skeletal muscle)
- PLA2G1B (phospholipase A2 group IB)
- MLYCD (malonyl-CoA decarboxylase)
- BCHE (butyrylcholinesterase)
- SNRPA (small nuclear ribonucleoprotein polypeptide A)
- FKTN (fukutin)
- ATIC (5-aminoimidazole-4-carboxamide ribonucleotide formyltransferase/IMP cyclohydrolase)
- TNNT1 (troponin T1, slow skeletal type)
- LDHA (lactate dehydrogenase A)
- TPM2 (tropomyosin 2)
- SZRD1 (SUZ RNA binding domain containing 1)
- GBE1 (1,4-alpha-glucan branching enzyme 1)
- PKLR (pyruvate kinase L/R)
- PDLIM1 (PDZ and LIM domain 1)
- ECI1 (enoyl-CoA delta isomerase 1)
- TRPC3 (transient receptor potential cation channel subfamily C member 3)
- CYP2B6 (cytochrome P450 family 2 subfamily B member 6)
- ITPR1 (inositol 1,4,5-trisphosphate receptor type 1)
- MYOD1 (myogenic differentiation 1)
- SLC8A1 (solute carrier family 8 member A1)
- CAMP (cathelicidin antimicrobial peptide)
- CLCN1 (chloride voltage-gated channel 1)
